Gene set: MP_SMALL_BASIOCCIPITAL_BONE
Species: Mus musculus
Database: MSigDB 2026.2.Mm, Mammalian Phenotype Ontology
Description: reduced size of the bone in the base of the cranium, frequently forming a part of the occipital in the adult, but usually distinct in the young
Exact source: MP:0004447

Members (10):
Fgfrl1 Foxc2 Hhat Ltbp1 Memo1 Nedd4 Nkx3-2 Ski Tbx15 Wnt9a
